# TG(24:1(15Z)/20:3(5Z,8Z,11Z)/24:1(15Z))

Organism: Homo sapiens
Source: Harmonizome dataset HMDB Metabolites of Enzymes
Set type: metabolite
Association: protein-metabolite associations by manual literature curation
Measurement: association by literature curation

Genes (34):
APOA1, APOA4, APOA5, APOB, APOC3, APOE, CD36, CEL, CES1, CETP, CPT1A, CPT1B, CPT2, DGAT1, DGAT2, LIPA, LIPC, LIPE, LIPF, LIPG, LPL, MGLL, MOGAT1, MOGAT2, MOGAT3,
MTTP, P4HB, PLB1, PNLIP, PNLIPRP1, PNLIPRP2, PNPLA3, PNPLA4, SLC27A1

Link: http://www.hmdb.ca/metabolites/HMDB52109
